Set: RPS3
Species: Homo sapiens
Database: Enrichr library huMAP
Set type: proteins that physically interact with the named protein or belong to its complex
Resource: http://proteincomplexes.org/

Genes (15):
ATP5F1C DDX47 FAU G3BP1 HNRNPC PES1 RPF2 RPL21 RPL27A RPL3 RPS15A RPS17 RPS5 RPS9 TUFM
